Organism: Homo sapiens
Source: Gene Ontology annotations
Aspect: biological process
Evidence codes: IDA direct assay; IEA electronic annotation; IMP mutant phenotype

Genes annotated directly (3):
- SLC22A4 (solute carrier family 22 member 4): acts upstream of or within, IDA PMID:16729965 | involved in, IEA
- SLC22A16 (solute carrier family 22 member 16): acts upstream of or within, IDA PMID:12089149 | involved in, IDA PMID:12089149
- SLC22A5 (solute carrier family 22 member 5): involved in, IDA PMID:9685390; IMP PMID:9916797; IEA

Shown not to apply (1):
- SLC25A29 (solute carrier family 25 member 29): involved in, IDA PMID:24652292

Further genes annotated to more specific terms (5):
- PDZK1 (PDZ domain containing 1)
- SLC16A9 (solute carrier family 16 member 9)
- SLC22A1 (solute carrier family 22 member 1)
- SLC25A20 (solute carrier family 25 member 20)
- SLC6A14 (solute carrier family 6 member 14)

GO term: carnitine transport
The directed movement of carnitine into, out of or within a cell, or between cells, by means of some agent such as a transporter or pore. Carnitine is a compound that participates in the transfer of acyl groups across the inner mitochondrial membrane.
Identifier: GO:0015879
Synonyms: vitamin Bt transport
Parent terms: is a amino-acid betaine transport
Child terms with annotated genes: (R)-carnitine transport (3); carnitine transmembrane transport (8)
